microRNA set: Ywhae
Species: Mus musculus
Database: miEAA, miRTarBase mature

microRNAs (2):
mmu-miR-26a-5p, mmu-miR-15a-5p
